Organism: Mus musculus
Source: Alliance of Genome Resources disease annotations
Evidence codes: IEA electronic annotation; TAS traceable author statement

Associated genes (2):
- Cdc14a (CDC14 cell division cycle 14A): implicated, TAS (Cdc14a<em1Tbf>) PMID:29293958; TAS (Cdc14a<tm1b(EUCOMM)Hmgu>) PMID:29293958; TAS (Cdc14a<tm1d(EUCOMM)Hmgu>) PMID:29293958; 1 more | implicated via orthology, IEA based on CDC14 (Sce), CDC14A (Hsa)
- Cdc14b (CDC14 cell division cycle 14B): implicated via orthology, IEA based on CDC14 (Sce)

Disease: autosomal recessive nonsyndromic deafness 32
An autosomal recessive nonsyndromic deafness that is characterized by prelingual onset with severe to profound, stable hearing loss and male infertility in some affected men that has material basis in mutation in the CDC14A gene on chromosome 1p21.2.
Identifier: DOID:0110491
Synonyms: autosomal recessive deafness 105; autosomal recessive deafness 32; autosomal recessive deafness 32, with or without immotile sperm; autosomal recessive nonsyndromic deafness 105; AUTOSOMAL RECESSIVE NONSYNDROMIC HEARING LOSS 32; CDC14A-RELATED CONDITION
Parent terms: is a autosomal recessive nonsyndromic deafness
